# 19325563-Table1b

Organism: Homo sapiens
Source: Harmonizome dataset GeneSigDB Published Gene Signatures
Set type: PubMedID
Association: gene-PubMedID associations by PubMedID of publication reporting gene signature
Measurement: association by data aggregation

Genes (12):
CAV1, CD48, DOCK9, ENO3, FMO1, HBB, ISCA1, KLF6, NID1, RAMP2, S1PR1, UBC

Study: PMID:19325563
Link: http://genesigdb.org/genesigdb/signaturedetail.jsp?signatureId=19325563-Table1b
